Organism: Rattus norvegicus
Source: miEAA, miRWalk GO mature

microRNAs (1):
rno-miR-1-3p

microRNA set: GO0010575 positive regulation vascular endothelial growth factor production
